# telomere assembly at double-strand break site

Organism: Schizosaccharomyces pombe
Source: PomBase single-locus phenotype annotations

A cellular process phenotype observed in the vegetative growth phase of the life cycle in which telomere assembly occurs at one or more chromosome ends generated by a double-strand break.

Genes whose perturbation gives this phenotype (9):
- exo1 (exonuclease I Exo1): exo1delta (deletion, gel electrophoresis) PMID:17724078
- mre11 (Mre11 nuclease): mre11delta (deletion, gel electrophoresis) PMID:17724078
- mus81 (Holliday junction resolvase subunit Mus81): mus81delta (deletion, gel electrophoresis) PMID:17724078
- nbs1 (Mre11 complex BRCT domain subunit Nbs1): nbs1delta (deletion, gel electrophoresis) PMID:17724078
- rad50 (DNA repair protein Rad50): rad50delta (deletion, gel electrophoresis) PMID:17724078
- rad51 (RecA family recombinase RAD51): rad51delta (deletion, gel electrophoresis) PMID:17724078
- rad52 (DNA recombination mediator Rad52 (previously Rad22)): rad52delta (deletion, gel electrophoresis) PMID:17724078
- rad54 (DNA repair protein): rad54delta (deletion, gel electrophoresis) PMID:17724078
- rad55 (DNA recombination mediator, RecA family ATPase Rad55/Rhp55): rad55delta (deletion, gel electrophoresis) PMID:17724078

Identifier: FYPO:0005455
Synonyms: de novo telomere addition at double-strand break site; telomere assembly at double-strand break site during vegetative growth; telomere formation at double-strand break site
Parent terms: is a abnormal telomere assembly
